genital tubercle mesenchyme
Mus musculus, Alliance of Genome Resources curated wild-type expression

Identifier: EMAPA:36384
Parent terms: is a reproductive system mesenchyme; part of genital tubercle
Child terms with annotated genes: genital tubercle mesenchyme of male (65); genital tubercle mesenchyme of female (58)
Aspect: anatomical structure

Genes expressed here (41):
- Lef1 (lymphoid enhancer binding factor 1): (TS21, RNA in situ) PMID:20510229
- Plpp3 (phospholipid phosphatase 3): (TS20, RNA in situ) PMID:19123136; (TS20, knock-in reporter) PMID:19123136
- Wif1 (Wnt inhibitory factor 1): (TS21, RNA in situ) PMID:20510229
- Bmp7 (bone morphogenetic protein 7): (TS21, RNA in situ) PMID:23390542
- Isl1 (ISL1 transcription factor, LIM/homeodomain): (TS23, immunohistochemistry) PMID:31558700; (TS20, immunohistochemistry) PMID:31558700
- Gsc (goosecoid homeobox): (TS23, RNA in situ) PMID:9566956
- Six1 (sine oculis-related homeobox 1): (TS20, RNA in situ) PMID:23390542; (TS21, RNA in situ) PMID:23390542
- Hoxd13 (homeobox D13): (TS20, RNA in situ) PMID:30714224
- Frzb (frizzled-related protein): (TS21, RNA in situ) PMID:20510229
- Osr2 (odd-skipped related 2): (TS21, RNA in situ) PMID:20510229
- Notch2 (notch 2): (TS21, RNA in situ) PMID:15882997
- Spry4 (sprouty RTK signaling antagonist 4): (TS21, knock-in reporter) PMID:29964027
- Mapk3 (mitogen-activated protein kinase 3): (TS20, immunohistochemistry) PMID:30714224
- Mapk1 (mitogen-activated protein kinase 1): (TS20, immunohistochemistry) PMID:30714224
- Wnt5a (WNT family member 5A): (TS21, RNA in situ) PMID:39798644; (TS21, RNA in situ) PMID:20510229; 1 more
- Tec (tec protein tyrosine kinase): (TS26, RNA in situ) PMID:9419413; (TS22, RNA in situ) PMID:9419413
- Syt13 (synaptotagmin XIII): (TS21, RNA in situ) PMID:20510229
- Bmp2 (bone morphogenetic protein 2): (TS20, RNA in situ) PMID:14602679
- Foxf1 (forkhead box F1): (TS20, RNA in situ) PMID:26294094; (TS21, RNA in situ) PMID:26294094
- Bmp4 (bone morphogenetic protein 4): (TS21, RNA in situ); (TS21, RNA in situ) PMID:24479159; 4 more
- Pdgfra (platelet derived growth factor receptor, alpha polypeptide): (TS20, immunohistochemistry) PMID:30323271
- Mdk (midkine): (TS22, immunohistochemistry) PMID:7867507
- Ptch1 (patched 1): (TS21, RNA in situ) PMID:32645357
- Pgr (progesterone receptor): (TS20, immunohistochemistry) PMID:17574608
- Prrx1 (paired related homeobox 1): (TS20, RNA in situ) PMID:1383943
- Elf4 (E74 like ETS transcription factor 4): (TS23, RNA in situ)
- Fgf7 (fibroblast growth factor 7): (TS24, RNA in situ) PMID:7655084; (TS22, RNA in situ) PMID:7655084
- Kcnab1 (potassium voltage-gated channel, shaker-related subfamily, beta member 1): (TS21, RNA in situ) PMID:20510229
- Ptn (pleiotrophin): (TS22, immunohistochemistry) PMID:7867507
- Etv4 (ets variant 4): (TS20, RNA in situ)
- Nrg1 (neuregulin 1): (TS22, RNA in situ) PMID:8095334
- Stra6 (stimulated by retinoic acid gene 6): (TS20, RNA in situ) PMID:9203140
- Cyp26b1 (cytochrome P450, family 26, subfamily b, polypeptide 1): (TS22, RNA in situ) PMID:11744378
- Shox2 (SHOX homeobox 2): (TS21, RNA in situ) PMID:20510229
- Notch1 (notch 1): (TS21, RNA in situ) PMID:15882997
- Dsc3 (desmocollin 3): (TS21, RNA in situ) PMID:20510229
- Rarg (retinoic acid receptor, gamma): (TS21, RNA in situ)
- Bambi (BMP and activin membrane-bound inhibitor): (TS20, RNA in situ) PMID:14602679
- Nog (noggin): (TS20, RNA in situ) PMID:14602679
- Six2 (sine oculis-related homeobox 2): (TS21, RNA in situ) PMID:23390542; (TS20, RNA in situ) PMID:23390542
- Dkk1 (dickkopf WNT signaling pathway inhibitor 1): (TS21, RNA in situ) PMID:24479159; (TS21, RNA in situ) PMID:20510229; 1 more

Further genes annotated to more specific terms (66):
- Prr5l (proline rich 5 like)
- Gja1 (gap junction protein, alpha 1)
- Plekhh1 (pleckstrin homology, MyTH4 and FERM domain containing H1)
- Cxcl14 (C-X-C motif chemokine ligand 14)
- Dlx5 (distal-less homeobox 5)
- Anxa8 (annexin A8)
- Fkbp5 (FK506 binding protein 5)
- Lcor (ligand dependent nuclear receptor corepressor)
- Dsg2 (desmoglein 2)
- Dlx6os3 (distal-less homeobox 6, opposite strand 3)
- Sox2 (SRY (sex determining region Y)-box 2)
- Esrrg (estrogen-related receptor gamma)
- Bnipl (BCL2/adenovirus E1B 19kD interacting protein like)
- Efnb2 (ephrin B2)
- Crygc (crystallin, gamma C)
- Mafb (MAF bZIP transcription factor B)
- Fkbp4 (FK506 binding protein 4)
- Acp3 (acid phosphatase 3)
- Smc2 (structural maintenance of chromosomes 2)
- Myl9 (myosin, light polypeptide 9, regulatory)
- Atp1b1 (ATPase, Na+/K+ transporting, beta 1 polypeptide)
- Ctnnb1 (catenin beta 1)
- Igfbp2 (insulin-like growth factor binding protein 2)
- Rhbg (Rh family B glycoprotein)
- Btc (betacellulin, epidermal growth factor family member)
- Dbndd2 (dysbindin domain containing 2)
- C1qa (complement component 1, q subcomponent, alpha polypeptide)
- Msx2 (msh homeobox 2)
- Ndrg2 (N-myc downstream regulated gene 2)
- Kcnk1 (potassium channel, subfamily K, member 1)
- Msx1 (msh homeobox 1)
- Upk3bl (uroplakin 3B-like)
- Dmd (dystrophin, muscular dystrophy)
- Mpeg1 (macrophage expressed gene 1)
- Ar (androgen receptor)
- Lhx4 (LIM homeobox protein 4)
- Sox7 (SRY (sex determining region Y)-box 7)
- Nfib (nuclear factor I/B)
- Irs4 (insulin receptor substrate 4)
- D930002L09Rik (RIKEN cDNA D930002L09 gene)
- Peg3 (paternally expressed 3)
- Cdh17 (cadherin 17)
- Tspan12 (tetraspanin 12)
- Tbx4 (T-box 4)
- Gata3 (GATA binding protein 3)
- Hs3st3b1 (heparan sulfate (glucosamine) 3-O-sulfotransferase 3B1)
- Ankrd22 (ankyrin repeat domain 22)
- Tcf7 (transcription factor 7, T cell specific)
- Tjp2 (tight junction protein 2)
- Aldoa (aldolase A, fructose-bisphosphate)
- Serpinb3b (serine (or cysteine) peptidase inhibitor, clade B (ovalbumin), member 3B)
- Hoxb13 (homeobox B13)
- Ano9 (anoctamin 9)
- Pitx2 (paired-like homeodomain transcription factor 2)
- Fgf10 (fibroblast growth factor 10)
- Meis1 (Meis homeobox 1)
- Muc15 (mucin 15)
- Nr3c1 (nuclear receptor subfamily 3, group C, member 1)
- Cebpa (CCAAT/enhancer binding protein alpha)
- Cpm (carboxypeptidase M)
- Dlx6os1 (distal-less homeobox 6, opposite strand 1)
- Usf1 (upstream transcription factor 1)
- Leat1 (lncRNA Efnb2 associated transcript 1)
- Six6 (sine oculis-related homeobox 6)
- Scel (sciellin)
- Mpzl2 (myelin protein zero-like 2)
